# ecdysteroid metabolic process (GO:0045455)

Organism: Drosophila melanogaster
Source: FlyEnrichr library GO Biological Process 2018
Set type: genes annotated to a Gene Ontology biological process

Genes (19):
- CG12398 (uncharacterized protein)
- CG12539 (uncharacterized protein)
- CG45065 (uncharacterized protein)
- CG9503 (uncharacterized protein)
- CG9512 (uncharacterized protein)
- CG9514 (uncharacterized protein)
- CG9518 (uncharacterized protein)
- CG9519 (uncharacterized protein)
- CG9521 (uncharacterized protein)
- CG9522 (uncharacterized protein)
- Cyp18a1 (Cytochrome P450 18a1)
- Eo (Ecdysone oxidase)
- GstE14 (Glutathione S transferase E14)
- Npc1a (Niemann-Pick type C-1a)
- Npc2a (Niemann-Pick type C-2a)
- Npc2b (Niemann-Pick type C-2b)
- nvd (neverland)
- scu (scully)
- shd (shade)
